GO term: keratan sulfate proteoglycan biosynthetic process
Species: Xenopus laevis
Database: Gene Ontology annotations
Description: The chemical reactions and pathways resulting in the formation of keratan sulfate proteoglycans, which consist of a core protein linked to a keratan sulfate glycosaminoglycan. The keratan sulfate chain is composed of the repeating disaccharide unit beta-(1,4)-N-acetyl-D-glucosamine-beta-(1,3)-galactose, both of which can be sulfated. Keratan sulfate chains can be covalently linked either to an asparagine residue (N-linked) of the core protein via a high mannose oligasacccharide linker or to serine/threonine residues (O-linked) of the core protein via a core 2 type-linker.
Identifier: GO:0018146
Synonyms: keratan sulfate anabolism; keratan sulfate biosynthesis; keratan sulfate formation; keratan sulfate synthesis; keratan sulphate biosynthesis; keratan sulphate biosynthetic process
Parent terms: is a proteoglycan biosynthetic process; is a keratan sulfate proteoglycan metabolic process
Aspect: biological process
Evidence codes: IEA electronic annotation

Genes annotated directly (2):
- b3gnt7.L (UDP-GlcNAc:betaGal beta-1,3-N-acetylglucosaminyltransferase 7 L homeolog): acts upstream of or within, IEA
- b3gnt7.S (UDP-GlcNAc:betaGal beta-1,3-N-acetylglucosaminyltransferase 7 S homeolog): acts upstream of or within, IEA
